brachydactyly type A1D
Xenopus laevis, Alliance of Genome Resources disease annotations

A brachydactyly type A1 that has material basis in heterozygous mutation in the BMPR1B gene on chromosome 4q22.

Identifier: DOID:0110978
Synonyms: BDA1D; brachydactyly type A1, D
Parent terms: is a brachydactyly type A1; is a genetic disease
Evidence codes: IEA electronic annotation

Associated genes (2):
- bmpr1b.L (bone morphogenetic protein receptor type 1B L homeolog): implicated via orthology, IEA based on BMPR1B (Hsa)
- bmpr1b.S (bone morphogenetic protein receptor type 1B S homeolog): implicated via orthology, IEA based on BMPR1B (Hsa)
